microRNA set: Tox3
Species: Mus musculus
Database: miEAA, miRTarBase mature

microRNAs (1):
- mmu-miR-1264-3p
